Organism: Candida dubliniensis CD36
Source: Gene Ontology annotations
Aspect: molecular function
Evidence codes: IEA electronic annotation

Genes annotated directly (1):
- POL1 (DNA-directed DNA polymerase alpha catalytic subunit): enables, IEA

GO term: DNA replication origin binding
Binding to a DNA replication origin, a unique DNA sequence of a replicon at which DNA replication is initiated and proceeds bidirectionally or unidirectionally.
Identifier: GO:0003688
Parent terms: is a sequence-specific double-stranded DNA binding
